Organism: Macaca mulatta
Source: Gene Ontology annotations
Aspect: molecular function
Evidence codes: IEA electronic annotation

Genes annotated directly (1):
- DTX3L: enables, IEA

GO term: histone H4K91 ubiquitin ligase activity
Catalysis of the transfer of a ubiquitin molecule to histone 4 at the lysine-91 residue.
Identifier: GO:0141000
Synonyms: histone H4-K91 ubiquitin ligase activity; histone ubiquitin ligase activity (H4-K91 specific)
Parent terms: is a histone H4 ubiquitin ligase activity
